Organism: Schizosaccharomyces pombe
Source: Gene Ontology annotations
Aspect: molecular function
Evidence codes: ISS sequence or structural similarity

Genes annotated directly (2):
- trm401 (tRNA (cytosine-5-)-methyltransferase): enables, ISS
- trm402 (tRNA (cytosine-5-)-methyltransferase): enables, ISS

GO term: mRNA (cytidine-5-)-methyltransferase activity
Catalysis of the reaction: a cytidine in mRNA + S-adenosyl-L-methionine = a 5-methylcytidine in mRNA + H+ + S-adenosyl-L-homocysteine.
Identifier: GO:0062152
Synonyms: mRNA (cytosine-5-)-methyltransferase activity
Parent terms: is a mRNA methyltransferase activity
